zinc ion binding
Candida albicans SC5314, Gene Ontology annotations

Binding to a zinc ion (Zn).

Identifier: GO:0008270
Synonyms: zinc binding; Zn binding
Parent terms: is a transition metal ion binding
Aspect: molecular function
Evidence codes: IBA biological aspect of ancestor; IDA direct assay; IEA electronic annotation

Genes annotated directly (4):
- MET6 (5-methyltetrahydropteroyltriglutamate-homocysteine S-methyltransferase): enables, IDA PMID:21689631; IEA
- PRA1 (Pra1p): enables, IDA PMID:29405215; IDA PMID:28725901; IDA PMID:22761575; IBA
- ZRT101: enables, IDA PMID:29405215
- ZRT2 (low-affinity Zn(2+) transporter): enables, IDA PMID:35053269

Genes annotated directly: enables, IEA (187):
ADA2 ADAEC ADH1 ADH2 ADH5 AFG3 AHR1 APE2 APN1 ARG81 ARG83 ARO80 ASG1 ASH1 BRG1 CAALFM_C100470CA CAALFM_C101470WA CAALFM_C101860WA CAALFM_C102450CA CAALFM_C103990WA CAALFM_C109790CA CAALFM_C110820CA CAALFM_C111690WA CAALFM_C114170WA CAALFM_C114310WA
CAALFM_C114470WA CAALFM_C200350WA CAALFM_C200700WA CAALFM_C201490CA CAALFM_C201510CA CAALFM_C201870CA CAALFM_C202020WA CAALFM_C202520WA CAALFM_C202530WA CAALFM_C202920WA CAALFM_C205770WA CAALFM_C207200WA CAALFM_C208950WA CAALFM_C301130CA CAALFM_C301220WA CAALFM_C302080WA CAALFM_C304790WA CAALFM_C306150WA CAALFM_C400320CA CAALFM_C401290WA CAALFM_C401650CA CAALFM_C402960WA CAALFM_C404650WA CAALFM_C405870CA CAALFM_C406860CA
CAALFM_C501930WA CAALFM_C502690WA CAALFM_C502780WA CAALFM_C602480WA CAALFM_C604060WA CAALFM_C604180WA CAALFM_C701150WA CAALFM_C701660CA CAALFM_CR01670WA CAALFM_CR02430CA CAALFM_CR02780WA CAALFM_CR03110WA CAALFM_CR03240CA CAALFM_CR03330WA CAALFM_CR03440WA CAALFM_CR03590CA CAALFM_CR03740CA CAALFM_CR04270CA CAALFM_CR04350CA CAALFM_CR08410WA CAALFM_CR10610CA CAT8 CKS1 CTA4 CTA7
CTF1 CWT1 CZF1 DAL81 DBF4 DOA10 ECM14 ECM22 FCA1 FCR1 FGR17 FGR27 FMP28 FPG1 GAL4 GAL7 GAT1 GIS2 GLN3 GLO1 GZF3 HAL9 HRD1 HRT1 IFE1
IFE2 LAP4 LAP41 LEU3 LKH1 LYS14 LYS142 LYS143 LYS144 MMS21 MRR1 MRR2 MSL5 NAM7 NCE103 PEX12 PEX2 PMI1 POL2 PRP11 PUT3 RGT1 RHA1 ROB1 RPA12
RPC11 SEC23 SEF1 SEF2 SFU1 SIZ1 SPT4 STB5 SUC1 SUT1 TAC1 TEA1 UBP8 UBR1 UGA3 UGA32 UGA33 UME6 UME7 UPC2 WAR1 WOR2 XYL2 YHC1 ZCF1
ZCF10 ZCF11 ZCF13 ZCF14 ZCF15 ZCF16 ZCF17 ZCF18 ZCF19 ZCF2 ZCF20 ZCF21 ZCF22 ZCF23 ZCF24 ZCF25 ZCF26 ZCF27 ZCF28 ZCF29 ZCF3 ZCF30 ZCF31 ZCF32 ZCF35
ZCF38 ZCF39 ZCF4 ZCF5 ZCF6 ZCF7 ZCF8 ZCF9 ZFU2 ZNC1 ZPR1 ZTA1

Genes annotated directly: enables, IEA; IBA (5):
SEC24, CAALFM_CR08480CA, FBA1, CAALFM_C203410WA, FDH3

Genes annotated directly: enables, IBA (6):
GDA100, CAALFM_C403040WA, CAALFM_C209600CA, CAALFM_C702960CA, CAALFM_C701690WA, CAALFM_CR07470WA
